Antibody Deficiency Syndrome
Homo sapiens, DisGeNET, curated associations

UMLS: C0003257
Class: Disease or Syndrome

Associated genes (17):
- C1QB (complement C1q B chain): score 0.30; CTD; 1 papers
- C3 (complement C3): score 0.30; CTD; 1 papers
- C4A (complement C4A (Chido/Rodgers blood group)): score 0.30; CTD; 1 papers
- C5 (complement C5): score 0.30; CTD; 1 papers
- C8A (complement C8 alpha chain): score 0.30; CTD; 1 papers
- C8B (complement C8 beta chain): score 0.30; CTD; 1 papers
- C9 (complement C9): score 0.30; CTD; 2 papers
- CACNA1C (calcium voltage-gated channel subunit alpha1 C): score 0.30; CTD; 1 papers
- CD3E (CD3 epsilon subunit of T-cell receptor complex): score 0.30; CTD; 1 papers
- CD36 (CD36 molecule (CD36 blood group)): score 0.30; CTD; 1 papers
- CFD (complement factor D): score 0.30; CTD; 2 papers
- DNMT3B (DNA methyltransferase 3 beta): score 0.30; CTD; 1 papers
- CFH (complement factor H): score 0.30; CTD; 1 papers
- LEPR (leptin receptor): score 0.30; CTD; 1 papers
- ZAP70 (zeta chain of T cell receptor associated protein kinase 70): score 0.30; CTD; 1 papers
- FCN3 (ficolin 3): score 0.30; CTD; 1 papers
- EPG5 (ectopic P-granules 5 autophagy tethering factor): score 0.30; CTD; 1 papers
